Organism: Canis lupus familiaris
Source: Gene Ontology annotations
Aspect: biological process
Evidence codes: IEA electronic annotation

Genes annotated directly: involved in, IEA (4):
DDR2, FAM20A, MEPE, NT5E

Further genes annotated to more specific terms (21):
- ALPL (alkaline phosphatase, biomineralization associated)
- AMELX (amelogenin X-linked)
- ASPN (asporin)
- ATF4 (activating transcription factor 4)
- CCDC154 (coiled-coil domain containing 154)
- CER1 (cerberus 1, DAN family BMP antagonist)
- CLEC3B (C-type lectin domain family 3 member B)
- COL1A1 (collagen type I alpha 1 chain)
- CYP27B1 (cytochrome P450 family 27 subfamily B member 1)
- FAM20C (FAM20C golgi associated secretory pathway kinase)
- FBXL15 (F-box and leucine rich repeat protein 15)
- IBSP (integrin binding sialoprotein)
- IFITM5 (interferon induced transmembrane protein 5)
- LGR4 (leucine rich repeat containing G protein-coupled receptor 4)
- LOC119868741 (amelogenin, X isoform-like)
- MMP13 (matrix metallopeptidase 13)
- OTOP1 (otopetrin 1)
- PHOSPHO1 (phosphoethanolamine/phosphocholine phosphatase 1)
- PRICKLE1 (prickle planar cell polarity protein 1)
- PTHLH (parathyroid hormone like hormone)
- TSPEAR (thrombospondin type laminin G domain and EAR repeats)

GO term: biomineral tissue development
Formation of hard tissues that consist mainly of inorganic compounds, and also contain a small amounts of organic matrices that are believed to play important roles in their formation.
Identifier: GO:0031214
Parent terms: is a tissue development; part of animal organ development
Child terms with annotated genes: bone mineralization (15); tooth mineralization (6); otolith mineralization (1)
